Organism: Homo sapiens
Source: miEAA, GO Annotations indirect mature

microRNAs (40):
hsa-miR-10a-5p hsa-miR-1207-5p hsa-miR-1228-3p hsa-miR-124-3p hsa-miR-146b-5p hsa-miR-1827 hsa-miR-1909-3p hsa-miR-2114-5p hsa-miR-2115-3p hsa-miR-24-3p hsa-miR-30a-5p hsa-miR-3157-5p hsa-miR-342-3p hsa-miR-3929 hsa-miR-4284 hsa-miR-4310 hsa-miR-4478 hsa-miR-449c-5p hsa-miR-4649-3p hsa-miR-4691-3p hsa-miR-4711-5p hsa-miR-4738-3p hsa-miR-4755-3p hsa-miR-4763-3p hsa-miR-485-5p
hsa-miR-548av-3p hsa-miR-5588-3p hsa-miR-5690 hsa-miR-665 hsa-miR-6722-3p hsa-miR-6746-5p hsa-miR-6771-5p hsa-miR-6783-5p hsa-miR-6808-5p hsa-miR-6884-5p hsa-miR-6893-5p hsa-miR-7157-5p hsa-miR-7160-5p hsa-miR-7977 hsa-miR-940

microRNA set: phosphatidylglycerol catabolic process (GO:0034478)
